Organism: Homo sapiens
Source: Harmonizome dataset TargetScan Predicted Conserved microRNA Targets
Set type: microRNA
Association: target gene-microRNA associations predicted using conserved miRNA seed sequences
Measurement: association by computational motif search

Genes (132):
AP1G1, TMEM132B, GMEB1, MR1, CDIN1, ATP11B, C1QTNF7, RAB18, PTH1R, KCTD9, FGFR2, KDM7A, RS1, CLCF1, LARP4B, MOB3B, ARHGAP19, ATG2A, GRIK3, MBD6, ELAVL2, ZNRF1, ZNF619, OSMR, ZSCAN22,
NMT2, VAPA, GLG1, CD22, RGS6, KDM6B, AGAP2, CXCR5, GLS2, ATXN7L1, TNFRSF12A, KAT6A, SZRD1, ZSCAN12, EPN1, LYPLA2, ARRDC1, RNF185, PHYHIP, GRIN2D, PPP1R1B, PYGM, HDAC5, CDH8, ATP6V0C,
IGF1, SNAI1, HPN, MANEAL, PDE3B, B3GNT8, SPRY3, KPNA1, TMEM154, ARF3, CHD3, GPR173, ALX4, EIF4E, BCL2L2, GMPPB, TNPO1, TBC1D22B, ZNF652, TBC1D20, ZDHHC9, SLC17A7, MIMS2, PITX1, PPP2R2A,
PRR14L, TPM3, SCRT2, DRP2, MPP2, PKIA, KIAA1210, ARIH2, IGFBP5, CADM4, EFNA5, ANKRD23, EME1, EPB41, NR2F2, BCAT1, CERCAM, MMP14, KCNK15, LRCH4, SLC2A1, UBE2M, AFF2, TBL1X, CNP,
CREB3L1, KIAA0040, SEMA6C, WNK3, PDGFRA, NFIX, PPT2, MEF2D, ZNF704, RNF121, FBXO10, SHISA7, FBXO21, PADI2, NOVA1, COL26A1, TENT5C, ABTB1, CTDSP2, IPPK, SSPN, RNF222, PHC3, UBASH3B, PITPNA,
SRGAP3, TANC2, FAIM2, INKA2, RIMKLA, ARHGEF39, MTHFR

Gene set: hsa-miR-4481
Link: http://www.targetscan.org/cgi-bin/targetscan/vert_70/targetscan.cgi?mirg=hsa-miR-4481
